Organism: Mus musculus
Source: Enrichr library MGI Mammalian Phenotype 2017
Set type: genes associated with a phenotype

Genes (17):
Acvrl1 Asah1 Atxn1 Bbs1 Cetn2 Cilk1 Clip2 Dhcr7 Dscam Fuz Llgl1 Myh10 Rpgrip1l Sptan1 Stra6 TP53BP2 Ulk4

Set: MP:0012676 dilated brain ventricles
